Mature neuron, Olfactory neuroepithelium
Mus musculus, CellMarker 2.0

Papers: Single cell analysis of olfactory neurogenesis and differentiation in adult humans. Nature neuroscience 2020 (PMID 32066986)
Tissue: Olfactory neuroepithelium
Condition: normal

Marker genes (1):
- Gng13 (guanine nucleotide binding protein (G protein), gamma 13): experiment (PMID 32066986)
